molybdopterin adenylyltransferase activity
Arabidopsis thaliana, Gene Ontology annotations

Catalysis of the reaction ATP + molybdopterin = diphosphate + adenylyl-molybdopterin.

Identifier: GO:0061598
Parent terms: is a adenylyltransferase activity
Aspect: molecular function
Evidence codes: IEA electronic annotation; ISS sequence or structural similarity

Genes annotated directly (1):
- B73 (molybdopterin biosynthesis CNX1 protein / molybdenum cofactor biosynthesis enzyme CNX1 (CNX1)): enables, IEA; ISS
